Organism: Saccharomyces cerevisiae S288C
Source: Alliance of Genome Resources disease annotations
Evidence codes: IEA electronic annotation

Associated genes (1):
- PCS60 (Pcs60p): implicated via orthology, IEA based on ACSF3 (Hsa)

Disease: combined malonic and methylmalonic acidemia
An organic acidemia characterized by elevated levels of methylmalonic acid and malonic acid in body fluids typically resulting in developmental delay and failure to thrive in children and neurological symptoms in adults that has material basis in homozygous or compound heterozygous mutation in ACSF3 on 16q24.3.
Identifier: DOID:0111263
Synonyms: ACSF3-related disorder; CMAMMA; combined malonic and methylmalonic aciduria
Parent terms: is a autosomal recessive disease; is a organic acidemia
